Transcription factor: ZNF654 (zinc finger protein 654)
Species: Homo sapiens
Database: ChEA3 tissue library, heart
Content: genes co-expressed with the factor in samples of this tissue

Co-expressed genes (300):
ZBTB41, HCFC2, STAG1, ATP11B, MED23, LTN1, TASOR, MAP3K2, UBR1, LNPK, ZNF510, MAP4K3, PTAR1, OSBPL8, TBC1D12, EXOC5, ZHX1, DNAJC13, CSNK1G3, SCAF11, PIK3CA, TRAPPC8, VCPIP1, ATF2, SKIC3,
SNX13, KLF12, EEIG2, IKZF2, AGPS, CMTR2, FNIP1, SWT1, PUS10, RLF, MAN1A2, COG3, ZNF12, PIGN, CDC27, BLTP3B, RPS6KC1, VPS50, VPS54, CAMSAP2, ZNF354C, STYX, SEPSECS, IFT88, FOXN2,
UBA6, MKLN1, REEP3, EEA1, SLC35F5, NBN, STAM2, SMAD5, RASA2, MLH3, MANEA, TMEM106B, MINDY3, RSBN1, PALS1, CRYBG3, NBAS, LMBRD2, ZBTB6, KIAA1586, WASHC4, HECTD2, TBC1D19, EDEM3, EFCAB7,
APPBP2, PSD3, SETX, ZMYM5, TMTC3, COG6, RAPGEF6, RBAK, APC, ZNF229, ZDHHC17, ZFYVE16, CAPN7, ZNF451, NPHP3, IBTK, RUFY2, ARHGAP12, LEMD3, CEP290, ZNF518B, ZFX, ARHGAP5, WDR36, PIBF1,
BBS10, PIGF, ARFGEF1, ZNF644, JMY, NCBP1, NEK1, PJA2, CCDC50, AASDH, HLTF, FKTN, USP45, PANK3, ELMOD2, ARL6, MYNN, KLHL9, SLC30A6, RSPRY1, DENND4C, ZMYM1, TBL1XR1, FBXO28, FPGT,
ATM, WDR5B, SRBD1, SLC12A2, LRRC40, LCA5, SCFD1, TRPM7, PIK3C3, CDK19, MSH3, ZNF501, RIT1, ZNF285, HACE1, CEP192, DOP1A, CHM, CEP44, NUP58, SLC10A7, TAF2, IPO8, ZFP1, OXR1,
PDS5B, MIER1, NUFIP2, STRN3, PDIK1L, DPY19L1, GPSM2, ZNF449, ATRX, CLIC4, CEP70, DHX40, SPAG9, SIKE1, ZCCHC4, RAP2A, HEATR5B, AKAP11, NEDD1, PKN2, ETAA1, ANKAR, KIAA0825, FEM1B, CANX,
ZNF420, METTL4, SLC35D1, SNX4, NR3C1, ATE1, SPICE1, CNTLN, SEC23A, RNGTT, BLTP1, CNOT6, GPR180, GNPDA2, LIN7C, SAMTOR, ANGEL2, NLGN1, PIK3R4, SEC22A, PDE10A, TPP2, TMEM263, EXOC8, SMC6,
DCAF10, HECTD1, MYO9A, TENT2, SOCS4, SOS1, TBC1D31, ZNF568, ITCH, MACF1, SLF1, ZC3H12C, VPS35, ZFP82, ZNF234, ZFP28, BDP1, RASSF8, PEX13, ODR4, TDRD3, ZNF426, TTC21B, FRRS1, STXBP3,
ZNF772, FCHO2, DESI2, LNPEP, EXOC2, CLTC, INTS8, KDM4C, ZNF45, BMPR2, AP4E1, GMFB, TOP2B, LMBR1, BLZF1, LRP6, CSRNP3, RNF19A, ZNF780A, HFM1, MIB1, ZNF224, KITLG, RAB22A, GPD2,
CEP350, CARNMT1, ZNF461, RANBP17, DGKH, ARFGEF2, FHIP2A, SEPTIN10, SLK, BTBD8, ZNF624, RELCH, CGGBP1, LNX2, EXOC1, SPTLC2, PAN3, ZFP14, KCTD3, PMS1, RP11-632K20.7, MAPK8, SUCO, DLC1, STK3,
UBXN7, MSANTD4, ZNF782, DCLRE1C, GPATCH11, STT3B, ZNF432, ITGB8, MBOAT2, RBMS3, BIRC6, KATNAL1, ARFIP1, LATS1, SECISBP2L, ZBTB33, RBBP5, CRNKL1, FSD1L, SPRED1, CDKAL1, CCDC126, VIRMA, KMT5B, ATAD2B
